PMC7493625-Table 1.DOCX-0-Down-represented After CA IX Silencing 4
Homo sapiens, Enrichr library Rummagene signatures

Study: PMC7493625
Set type: gene sets mined from supplementary tables of open-access papers
Resource: https://rummagene.com/

Labelled down (19):
ALDOA, ANXA2, ANXA2P2, CTSB, ENO1, ERP29, GCHFR, HSPD1, LDHA, P4HA1, PFN1, PGAM1, PGAM4, PGK1, PGM3, PRDX6, RPLP0, RPLP0P6, TPI1
